# ABaraapap

Organism: Caenorhabditis elegans
Source: Alliance of Genome Resources curated wild-type expression

embryonic cell

Genes expressed here (6):
- elt-6 (Transcription factor elt-6): (Nematoda Life Stage, in situ reporter) PMID:11532911
- pha-4 (Defective pharyngeal development protein 4): (Nematoda Life Stage, in situ reporter) PMID:18587405
- pes-1 (Forkhead box protein pes-1): (Nematoda Life Stage, in situ reporter) PMID:8162851
- ref-1 (Regulator of fusion ref-1): (Nematoda Life Stage, in situ reporter) PMID:16376329
- egl-18 (Putative transcription factor egl-18): (Nematoda Life Stage, in situ reporter) PMID:11532911
- hlh-2 (Helix-loop-helix protein hlh-2): (Nematoda Life Stage, immunohistochemistry) PMID:9187144

Identifier: WBbt:0006006
Parent terms: is a embryonic cell
